mid intestine
Danio rerio, Alliance of Genome Resources curated wild-type expression

The terminal region of the mid intestine is comprised of specialized enterocytes that appear to play a role in mucosal immunity.  The mid intestine also appears to be involved in iron absorption.

Identifier: ZFA:0001323
Parent terms: is a anatomical entity; is a multi-tissue structure; part of intestine
Child terms with annotated genes: mid intestine epithelium (5)
Aspect: zebrafish anatomy

Genes expressed here (44):
- ankdd1b (ankyrin repeat and death domain containing 1B): (Larval:Day 5, RNA in situ)
- aqp10a (aquaporin 10a): (Adult, RT-PCR) PMID:20149227
- aqp10b (aquaporin 10b): (Adult, RT-PCR) PMID:20149227
- aqp11 (aquaporin 11): (Adult, RT-PCR) PMID:20149227
- aqp12 (aquaporin 12): (Adult, RT-PCR) PMID:20149227
- aqp1a.1 (aquaporin 1 (Colton blood group) a, tandem duplicate 1): (Adult, RT-PCR) PMID:20149227
- aqp3a (aquaporin 3a): (Adult, RT-PCR) PMID:20149227
- aqp7 (aquaporin 7): (Adult, RT-PCR) PMID:20149227
- aqp8a.1 (aquaporin 8a, tandem duplicate 1): (Adult, RT-PCR) PMID:20149227
- aqp8a.2 (aquaporin 8a, tandem duplicate 2): (Adult, RT-PCR) PMID:20149227
- bmp2a (bone morphogenetic protein 2a): (Adult, RT-PCR) PMID:26341094
- bmp2b (bone morphogenetic protein 2b): (Adult, RT-PCR) PMID:26341094
- calca (calcitonin related polypeptide alpha): (Larval:Days 7-13, immunohistochemistry) PMID:18393294
- ccnd1 (cyclin D1): (Adult, RT-PCR) PMID:29337987
- ccne1 (cyclin E1): (Adult, RT-PCR) PMID:29337987
- cdkn2 (cyclin dependent kinase inhibitor 2): (Adult, RT-PCR) PMID:29337987
- cers1 (ceramide synthase 1): (Larval:Day 5, RNA in situ) PMID:23203913
- cers2a (ceramide synthase 2a): (Larval:Day 5, RNA in situ) PMID:23203913
- cers2b (ceramide synthase 2b): (Larval:Day 5, RNA in situ) PMID:23203913
- cers4a (ceramide synthase 4a): (Larval:Day 5, RNA in situ) PMID:23203913
- cers4b (ceramide synthase 4b): (Larval:Day 5, RNA in situ) PMID:23203913
- cers5 (ceramide synthase 5): (Larval:Day 5, RNA in situ) PMID:23203913
- cers6 (ceramide synthase 6): (Larval:Day 5, RNA in situ) PMID:23203913
- cldn15a (claudin 15a): (Pharyngula:Prim-25, RNA in situ) PMID:17632505; (Pharyngula:High-pec, RNA in situ) PMID:17632505
- ctsz (cathepsin Z): (Larval:Protruding-mouth, RNA in situ) PMID:42027136
- fabp2 (fatty acid binding protein 2, intestinal): (Larval:Day 4, RNA in situ) PMID:37256363; (Larval:Day 5, RNA in situ) PMID:37256363
- fabp6 (fatty acid binding protein 6, ileal (gastrotropin)): (Hatching:Pec-fin, RNA in situ) PMID:36775210; (Larval:Days 7-13, RNA in situ) PMID:36065184; 4 more
- fgfr1a (fibroblast growth factor receptor 1a): (Larval:Protruding-mouth, RNA in situ) PMID:23484013
- fgfr2 (fibroblast growth factor receptor 2): (Larval:Protruding-mouth, RNA in situ) PMID:23484013
- ghrl (ghrelin and obestatin prepropeptide): (Adult, RT-PCR) PMID:23954636
- ghsra (growth hormone secretagogue receptor a): (Adult, RT-PCR) PMID:24928276
- ghsrb (growth hormone secretagogue receptor b): (Adult, RT-PCR) PMID:24928276
- lef1 (lymphoid enhancer binding factor 1): (Adult, RT-PCR) PMID:29337987
- mapk7 (mitogen-activated protein kinase 7): (Larval:Day 5, RNA in situ) PMID:37256363; (Larval:Protruding-mouth, RNA in situ) PMID:37256363; 1 more
- mlnr (motilin receptor): (Adult, RT-PCR) PMID:28242309
- myca (MYC proto-oncogene, bHLH transcription factor a): (Adult, RT-PCR) PMID:29337987
- mycb (MYC proto-oncogene, bHLH transcription factor b): (Adult, RT-PCR) PMID:29337987
- osr2 (odd-skipped related transciption factor 2): (Larval:Day 5, RNA in situ) PMID:37452633
- pdx1 (pancreatic and duodenal homeobox 1): (Hatching:Long-pec, RNA in situ) PMID:31705616; (Pharyngula:Prim-25, RNA in situ) PMID:31705616
- phox2bb (paired like homeobox 2Bb): (Hatching:Long-pec, RNA in situ) PMID:26354419
- pllp (plasmolipin): (Larval:Day 5, RNA in situ) PMID:25706235
- pparg (peroxisome proliferator-activated receptor gamma): (Larval:Day 5, RNA in situ) PMID:37452633
- ptf1a (pancreas associated transcription factor 1a): (Larval:Day 6, in situ reporter) PMID:26865080
- tpte (transmembrane phosphatase with tensin homology): (Larval:Day 6, RNA in situ) PMID:36088390; (Larval:Days 7-13, immunohistochemistry) PMID:36088390

Further genes annotated to more specific terms (3):
- nkx2.2a (NK2 homeobox 2a)
- tcn2 (transcobalamin II)
- cdx1b (caudal type homeobox 1 b)
